GO term: positive regulation of epithelial to mesenchymal transition involved in endocardial cushion formation
Species: Gallus gallus
Database: Gene Ontology annotations
Description: Any process that activates or increases the frequency, rate or extent of epithelial to mesenchymal transition involved in endocardial cushion formation.
Identifier: GO:1905007
Synonyms: up regulation of epithelial to mesenchymal transition involved in endocardial cushion formation; up-regulation of epithelial to mesenchymal transition involved in endocardial cushion formation; upregulation of epithelial to mesenchymal transition involved in endocardial cushion formation
Parent terms: is a positive regulation of cardiac epithelial to mesenchymal transition; is a regulation of epithelial to mesenchymal transition involved in endocardial cushion formation
Regulates: positively regulates epithelial to mesenchymal transition involved in endocardial cushion formation
Aspect: biological process
Evidence codes: IEA electronic annotation

Genes annotated directly (1):
- TGFB2 (transforming growth factor beta 2): involved in, IEA
